Organism: Mus musculus (genes given as human orthologs)
Source: Harmonizome dataset Allen Brain Atlas Adult Mouse Brain Tissue Gene Expression Profiles
Set type: tissue
Association: gene-tissue associations by differential expression of gene across tissues
Measurement: gene expression by in situ hybridization

High expression (143):
ADRA2B, CYSLTR2, C2CD4C, OPLAH, INAVA, PSD4, SLC5A12, RBP3, DSG4, MTHFD1, UBE2M, NEUROD4, PAPLN, LOC152586, RNF141, RNASE11, PRSS41, ZNF689, TTPA, FFAR3, ZFP37, FCRL1, MPL, CLP1, PIKFYVE,
BTN2A2, ZNF726, TTLL10, SCRT2, CCDC17, TMPRSS3, LMTK3, SLCO4C1, ZNF467, TBX22, LCT, RPL27, CXCL6, CCDC169-SOHLH2, NAGLU, MRC1, ST18, MLYCD, RRAS2, CRACR2A, BCL10, CCR2, RAB28, MFSD1, RNF122,
KBTBD4, SYS1, RBPMS, RUMY1, MCM6, DYDC1, MFN2, SREK1, NTNG2, CDH24, PKHD1, TST, PPP3R2, RAMP1, VN1R4, LGALS4, MS4A3, CHCHD3, P4HB, NSUN7, PDE6C, RETSAT, RASL10A, ANXA10, USP4,
GPR161, KCND1, GLIS3, UBQLN2, LRRC69, SLC25A29, NUDT13, WWTR1, LPXN, FXYD3, KLB, TIMM9, MUSTN1, CXorf66, PAX3, ELP1, DDX24, SYDE1, RAG2, GC, C19orf67, FBXO47, FUCA1, PPARA, TNFRSF14,
ZMIZ2, OR6N1, TLCD2, C19orf18, EFHC1, PDS5A, CXXC1, ATXN1, GPR179, RRP15, SBF1, NFKB2, RPL17, ARRB2, TNFAIP6, ZFPM2, CCL25, TANC1, EIF3L, MYF5, ID3, FAM151B, MAK16, PITX2, YWHAE,
NRN1L, SMC2, DNAJC5G, SLC2A2, INSC, MZT1, PLB1, KRT5, PRDM5, MED17, PPP1R11, PDE6B, ZNF558, COPZ2, RSPH14, SP1, SLC6A13, RFX6

Low expression (213):
MUC13, GASK1A, GALNT4, TNFRSF8, CDCA7, GRIN3B, SRPX, LEO1, P2RX3, ADM, RNPEPL1, ABHD2, DNAJC16, SPACA1, PELI3, NCAPG, NAT8B, FBP2, CFAP68, EPS8L3, WNT4, SNX8, B3GNT8, SEMA3A, CCL22,
RNF222, ACOT8, NR5A1, MRPL41, ENOX2, ARHGAP5, RFTN2, ZNF394, CLDN8, MEPE, WNT7A, LRMDA, CDCA2, CYTIP, UGT2B17, CCDC182, PAFAH2, NFIL3, CRLS1, TGFBR1, RNF224, C5orf63, BACE2, CPNE2, D2HGDH,
UBE2G2, GOLGA4, KRT28, RCC1L, FGF19, FGF5, DERA, GSTA3, RPL7L1, TRMT10A, SLC45A2, LMX1B, POPDC2, ADAM2, TMEM45B, FANCG, CABLES1, CNR2, RTP1, CD320, PLET1, ZNF503, ZDHHC4, LDLRAD3, MEP1A,
PLBD1, GLS, TSPEAR, GEMIN4, RHEBL1, ALPK2, PKP3, HARS1, CEP152, PTGER2, SLCO5A1, CASK, DCBLD1, FGL1, TCAIM, ZFAND5, GNMT, MRPL32, ABCB11, CRP, COQ8B, ACTN4, ABRACL, TAS1R2, GPR84,
MORC4, YBX2, CYTH2, BRPF3, SLC41A3, PHF6, NUF2, VWA5A, EXPH5, JMJD8, CLDN14, OTOL1, ITGB3, APOF, CDC34, NUAK1, ACADSB, UPP2, MCM4, MCRS1, ANXA4, TXN, ERAS, SPMIP9, OR2T8,
MLANA, SYCE1, ACADS, MPEG1, EIF4EBP1, WNT3, MMP3, AP3S2, STEAP1, FIMP1, RAB3B, ART3, SYT4, SLC6A2, CCDC146, SERINC4, EPB42, CDCP2, GLOD5, CLPTM1L, COL4A2, MRPS23, ZNF750, UBE2F, CDC42EP5,
UBE2L6, HEXD, ZCCHC4, GCC2, STEAP4, TBXAS1, SLC9A3, FGF6, GCNT1, SLC22A14, ABCB4, ME2, TMEM101, HPGDS, PCMTD1, POLD2, ZBTB22, ASPN, TTLL3, TBX15, CCRL2, SCAMP4, ETAA1, TRIP13, POLR2C,
ELF2, HARS2, DLX1, PRR9, DYNLT4, NBR1, MARVELD3, CCDC137, PRKAB1, CA13, DNAJA4, BTN1A1, ACTL6A, TRIM27, ALKBH1, EXOSC6, ARF6, NAPEPLD, ALDH1L2, DCAF10, DCPH1, SRBD1, MZF1, HOXB8, SLC2A10,
EPX, PPOX, CIDEC, SERP1, TWSG1, KPLCE, ABCC9, FAM149B1, C12orf60, BCL7C, ALK, TTC12, ATF3

Gene set: tectal gray formation
